Transcription factor: GATA2 (GATA binding protein 2)
Species: Homo sapiens
Database: TransmiR v3, literature

Activated microRNAs (6):
- hsa-mir-194: PMID 28011622
- hsa-mir-148a: PMID 25277193
- hsa-mir-30c: PMID 27780851
- hsa-mir-31: PMID 27926494
- hsa-mir-126: HEK-293T, ChIP, Luciferase reporter assay; PMID 34686664, 27780851
- hsa-mir-30e: PMID 27780851

Repressed microRNAs (5):
- hsa-mir-23a: PMID 24049083
- hsa-mir-221: PMID 27780851
- hsa-mir-27a: feedback loop; PMID 24049083
- hsa-mir-24-2: PMID 24049083
- hsa-let-7e: HEK-293T, ChIP; PMID 30221399
